Organism: Homo sapiens
Source: miEAA, NPInter mature

microRNAs (7):
hsa-miR-9-5p, hsa-miR-342-3p, hsa-miR-216a-3p, hsa-miR-27b-3p, hsa-miR-377-3p, hsa-miR-338-3p, hsa-miR-3681-3p

microRNA set: NONHSAG043806
